Plasmacytoid dendritic cell(pDC), Plasma
Homo sapiens, CellMarker 2.0

Cell Ontology: CL:0000784
Papers: Autoantibody-positive healthy individuals with lower lupus risk display a unique immune endotype. The Journal of allergy and clinical immunology 2020 (PMID 32446964)
Tissue: Plasma
Condition: normal

Marker genes (2):
- HLA-DR: experiment (PMID 32446964)
- IL3RA (interleukin 3 receptor subunit alpha): reported as CD123; experiment (PMID 32446964)
